Organism: Rattus norvegicus
Source: Gene Ontology annotations
Aspect: biological process
Evidence codes: IBA biological aspect of ancestor; IEA electronic annotation; ISO sequence orthology

Genes annotated directly (2):
- Asns (asparagine synthetase (glutamine-hydrolyzing)): acts upstream of or within, ISO | involved in, IEA; IBA; ISO
- Got2 (glutamic-oxaloacetic transaminase 2): involved in, ISO

GO term: L-asparagine biosynthetic process
The chemical reactions and pathways resulting in the formation of asparagine, (2S)-2-amino-3-carbamoylpropanoic acid.
Identifier: GO:0070981
Synonyms: L-asparagine anabolism; L-asparagine biosynthesis; L-asparagine formation; L-asparagine synthesis
Parent terms: is a aspartate family amino acid biosynthetic process
